Raynaud Disease
Homo sapiens, Harmonizome dataset HuGE Navigator Gene-Phenotype Associations

OMIM mapping confirmed by DO. [SN]. (Human Disease Ontology, DOID_10300)

Set type: phenotype
Association: gene-phenotype associations by automated GWAS curation
Measurement: genetic association by text-mining

Genes (10):
- SOD2 (superoxide dismutase 2)
- SLC6A4 (solute carrier family 6 member 4)
- ACE (angiotensin I converting enzyme)
- F13A1 (coagulation factor XIII A chain)
- MTHFR (methylenetetrahydrofolate reductase)
- F5 (coagulation factor V)
- F2 (coagulation factor II, thrombin)
- SPARC (secreted protein acidic and cysteine rich)
- GSTM1 (glutathione S-transferase mu 1)
- GSTT1 (glutathione S-transferase theta 1)
